POLN (Homo sapiens): relations recorded in curated interaction databases

POLN interacts with ATR (BioGRID) [PMID 21242293]; BARD1 (BioGRID) [PMID 26269593]; BRCA1 (BioGRID) [PMID 26269593]; BRCA2 (BioGRID) [PMID 26269593]; BRIP1 (BioGRID) [PMID 26269593]; FANCA (BioGRID) [PMID 19995904]; FANCD2 (BioGRID) [PMID 19995904, 20967207]; FANCG (BioGRID) [PMID 19995904]; FANCI (BioGRID) [PMID 19995904]; HELQ (BioGRID) [PMID 19995904]; PALB2 (BioGRID) [PMID 26269593]; PCNA (BioGRID) [PMID 16611994, 19995904, 22456510, 24768535]; POLDIP2 (BioGRID) [PMID 20554254]; RAD18 (BioGRID) [PMID 16611994, 22456510]; RAD51 (BioGRID) [PMID 19995904]; RBBP8 (BioGRID) [PMID 26269593].